# ZBED3 (zinc finger BED-type containing 3)

Organism: Homo sapiens
Source: ChEA3 tissue library, urinary
Content: genes co-expressed with the factor in samples of this tissue

Co-expressed genes (300):
SMO, ZFTA, KBTBD11, FAM171A1, DOC2B, ZNF618, TMEM98, UNC119B, DACT2, FXYD6, BACE1, RIMBP2, SSBP3, HOXB2, CFAP91, TSPYL4, HOXA7, TRIL, MST1, DNALI1, LHX1, MTURN, FOXC2, NR2F2, TMEM178A,
ZBTB46, ATXN7L3B, ST13, ARNT2, AC011043.1, DDN, CXCL12, SPOCK2, HOXA10, EMX2, SALL1, DACH1, SMTNL2, SEMA4G, CR392000.1, GABARAP, LHFPL3, GPRC5B, ITM2C, KCNC3, GPR162, CTXND1, CCDC198, ARMH4, WT1,
MST1P2, FAM110B, HOXA3, THSD7A, PCBP1, HOXA9, ELFN1, NREP, RCBTB2, IRX1, HOXC10, BCAM, TRIB2, CLDN19, NEO1, NOP53, ADAMTS16, HOXD3, SLC37A4, BBS1, CLCN5, TCF21, HOXD4, PAQR5, CERS2,
NRXN2, AC009336.19, CH17-5A7.1, NPR1, MAP9, USP51, ZNF467, ALDH1A2, CXXC5, PAX2, AC240274.1, SHISA3, PNMA3, MAPK8IP1, TRIM44, ADAMTS15, MST1L, MT-ND1, TRABD2B, FBXO17, UGT3A1, BEND7, AP000347.4, NUDT3, COBL,
ZBED1, MSH5-SAPCD1, CLIP3, JMJD8, RTL5, TSHZ1, PALM, CLIC5, HOXB8, GPC3, NPHS2, IQSEC3, BCL9, NPNT, BEX4, IQCK, FZD1, SLC25A23, ARMCX3, SORBS3, MT-ATP6, GFOD3P, MTTP, DDAH2, ZNF32,
BPHL, CELF6, CTDSPL, ZNF22, ARSD, RCN1P2, IFT122, PKDCC, USP30, MT-CYB, NCAM1, CNTN4, NR2F1, NPHS1, FGFR4, RP11-949J7.8, RP1-152L7.5, GJA5, COL26A1, RET, PAX8, SMIM10L2A, IGFBP7, GPS2, RP11-834C11.7,
RNF185, RP11-106M3.2, TMEM52B, ABCC6P1, MT-ND4, RAI2, EPB41L5, ASRGL1, HIPK2, TERF2IP, SCUBE3, PBX2, PRDM11, BCRP3, ITGA9, TEAD2, FXYD6-FXYD2, ZNF300P1, HOXB7, HOXB3, DRC11, GNG2, KIAA1191, TMEM26, FGFR2,
ASXL3, TPPP2, LIAT1, HNF1B, RAB40B, DAAM2, SELENON, LRRC75B, RP11-1212A22.4, GABARAPL1, CAPN6, KCNE3, SLC22A17, NPIPP1, PLVAP, HSPA12A, TSC22D1, DGKK, PTPRO, AIF1L, VAMP2, MAFB, LMX1B, COQ9, PDPR,
VPS52, CAPN3, SMIM10L2B, ACSM5, CADM1, HOXB6, VEPH1, SLC32A1, NTRK2, ASMTL, PCGF2, VASH1, APLNR, SLC16A12, GLYCTK, ZNF362, NES, GLIS2, RIPOR1, OR2C1, SLC25A29, PODXL, MYL6B, LGI2, HDHD2,
WHR1, MYEF2, AGAP4, PTMS, CTDSP2, IL17RD, MNS1, BBOF1, GALNT11, DBH, SEPTIN6, PCBP2, NAA60, EMID1, TSPAN33, TSPAN9, MT-ND2, SDR39U1, HDAC6, KLHL14, ZMAT1, COQ10A, RP11-795F19.5, CALM1, POU3F3,
KCTD14, CBY1, BMP7, TMEM139, CCDC8, BRD3OS, DTX3, BPI, LRCOL1, TNS2, CRB2, CDH20, ARHGAP24, SYNDIG1, ACKR5, LINC02881, OR2A20P, WDTC1, ARL2BP, PNMA1, CWC15, SIX5, CHL1, SEMA6C, ADHFE1,
GINM1, AUTS2, PAPPA2, OR2A9P, ARSL, PAIP2, ZNF596, TMEM200C, ZDHHC4, ARHGEF17, LRRC32, NUDT7, APBB1, ST6GALNAC3, LDB2, NDN, SHC2, DCP1A, CDK3, DNAAF4, HOXA4, DCHS1, OBSL1, IK, AC027682.1
